TM4SF20 (Homo sapiens): relations recorded in MSigDB transcription factor motif sets

TM4SF20 has its expression controlled by HNF1A; HNF4A; MEF2A.